Organism: Homo sapiens
Source: Harmonizome dataset Pathway Commons Protein-Protein Interactions
Set type: interacting protein
Association: protein-protein associations from low-throughput or high-throughput protein-protein interaction data
Measurement: association by data aggregation

Genes (853):
ZBTB18, ITGAL, HSPA6, SNX19, RPLP2, HNRNPDL, NOP56, RPL8, HNRNPL, QPCTL, DPM1, H2BC13, USP15, RCN2, ZFHX3, DSG1, CBFB, TUFM, CDK2, TNRC6B, TUBA4A, PDS5B, KANK2, NUDT1, C4A,
PDIA6, CCT8, CDK5RAP2, RAB33B, RPLP0, SFN, GSN, FZR1, HSPA8, THEM6, NBR1, PRR11, CIRBP, CACNA1G, ACACB, MATN4, PLEKHH1, FAF2, SRSF5, MYL6B, H3-3A, S100A7, MAP3K1, PRPH, FABP4,
ALDOA, LOX, HSPA4, GEMIN5, HNRNPA3, MED12L, MIB1, HNRNPH2, ILF3, CSTF1, KRT5, HSPH1, KRT77, DKC1, SRSF1, FERMT3, CSMD2, KBTBD6, SRP14, KHSRP, SEC24B, ABCA9, RPS10, AKAP8, PCBP1,
SNRPC, LGALS1, MTHFD1, SMARCA5, LGALS3BP, RBBP4, TCF3, RBM14, CLTCL1, H2AZ1, TECR, TRAP1, MAP3K3, SYNCRIP, SLC25A3, TMEM131L, SETX, PRDX1, ACADM, UBA52, S100A16, VPS13D, MAP7D1, COPS5, RPS8,
EPPK1, TNS2, AHCY, YWHAB, NACA, FLCN, MAP1A, MYH9, PPP2R2B, RPL29, CAD, KRT14, KALRN, ATP5F1B, IL16, HDAC1, ANXA1, PFN2, NSMAF, SMTN, ZBTB40, RNF40, MYO1D, GAPDH, RPS23,
MOV10, MAGEB10, DNAJB1, JUP, VTN, RO60, DDX54, KRT3, CEP170, TAF2, CARM1, CNOT11, ACTBL2, IGF2BP2, PFDN2, PSMD11, TMPRSS11A, CALML5, PAICS, UQCRFS1, TOP1, DHX58, EZH2, BCLAF1, DHX30,
MRGBP, RPS5, HSPA1L, SEC11C, CTSD, TUBA1C, MAP3K5, CANX, CNTN5, RUVBL2, EIF5A, RPL26L1, HNRNPK, CYP2C8, SNRNP200, EEF1A1, TOP2B, HSPA7, DNAJC10, CAPRIN1, ARF1, NEDD4, PRPF38B, HSP90AA1, LSM6,
PELP1, IGF2BP3, SLC25A10, NIF3L1, TRA2A, PLS3, U2AF2, PRRC2C, MCTP2, DDX18, RPS21, RALGAPA1, C1QBP, GTPBP4, PRPF31, SMYD4, ALDH16A1, RPRD2, ZNF354B, YWHAE, PSMB2, CEP55, ATG7, GART, KIF12,
ANXA2, EEF1B2, FLNA, RPL36AL, LBX2, RPL21, HNRNPA1L2, HNRNPU, KIAA0319, BCKDHA, PARP1, RPL17, KYAT3, BUB3, NOMO2, AGO2, FNIP1, PRPF19, SF3B1, H4C6, STBD1, JUN, TIMM50, ENO2, RPL7,
H1-2, RPL3, KRT6B, MYH4, AHNAK2, KRT75, ZNF586, PADI2, FANCM, AJAP1, RANBP6, EHHADH, RRM1, KRT6A, RPL19, RRP1B, G3BP1, SMC6, F7, PSMB1, POLG, KRT4, CALD1, NXF1, HSD17B10,
AIFM2, GSTP1, SFPQ, RPL6, PKP1, NAA38, DDX21, XRCC6, SERPINB13, DDOST, MATR3, HIRA, ALYREF, HACD3, PABPC1, VSIG8, CENPV, SH3RF1, PRPF39, NUP88, ATP5MG, RRP12, SEC24C, TNFRSF18, SPTBN1,
NCOR1, H1-10, ARG1, HSPA9, SHE, LUZP1, PSMA6, KRT16, S100A11, OTUD4, SNRPF, PGD, DDX3X, ALPK3, SNRPD1, MRPL14, PITX2, ATP5F1C, CKB, DSC2, PRMT5, HNRNPC, CCT3, YAE1, SRSF3,
EIF4A1, CALCOCO2, PPA2, GABARAPL1, MCM4, XRN2, DNAH8, IMPDH2, NCOR2, GABARAP, NAIP, ATAD3A, HSPA5, RPS12, CFL1, ALDOC, ELFN1, SQOR, RPL30, DHX9, PWP1, CCT4, DAZAP1, TFG, SUPT16H,
SBNO2, CKAP4, MUC3A, ENO1, MAGI1, EMD, RPS3A, PIP, PPIH, SACS, PREX2, SRRM1, PCBP2, ZNF512B, DDB1, MYC, PSMC1, RPL13, SNRPD2, ADAMTS20, NPM1, MYBBP1A, ACTA2, ALDH9A1, FOXC2,
AP4B1, PPP2R1A, ATP5PO, ABCA1, RBBP6, MAX, MYO1B, ELAVL1, ERBIN, PSMD2, RBFA, LYAR, TUBB4B, CHAF1B, DACT1, DLD, GFPT1, HNRNPUL1, RPP30, SSB, TPH1, ZNF703, KRT1, NPR1, ECH1,
RBM10, ZZEF1, PHB1, CA12, CPSF6, SRSF2, RPL15, RAG1, CTR9, PGAM5, FUS, PCBD1, IMMT, GTF2I, ATP6V1D, ETV3, RBMXL2, ABRA, IGHM, RPL28, SDHA, KCNG3, RPL18A, TDG, TENM2,
TUT1, PPP2R3B, SUZ12, CRKL, SNRPB, SERPINB2, UBC, NAT10, H2BC14, APOBEC3B, ST6GALNAC6, SERBP1, S100A9, PPIA, IL1B, MCF2L2, CDC42EP1, PGK1, CYP4Z2P, QPCT, SAMD9L, RPS4X, PKM, NIPSNAP1, MYH2,
SDHB, BICRA, LSM2, POF1B, RPS19, H2BC21, SQSTM1, CCT2, RPL12, HSPB1, HSD17B4, TMED10, HNRNPR, PDHA2, KRT2, USP36, KPNA1, MUC5AC, MCM3, RPS20, SEC24A, USP38, RPS26, NCCRP1, LCN12,
HSP90AB1, VDAC2, AGO1, CROCC, RPL37A, HNRNPH3, DYNC1LI1, RPL10L, PGAM2, SSBP1, TGM1, GFAP, EEF1A2, RPL14, HNRNPM, KRT34, KRT24, WDR48, THRAP3, CNOT4, RPS7, PALD1, DDX5, ILF2, EIF5A2,
KMT2A, HOXB5, FAM91A1, USP10, TENM3, RPL7A, EXOSC9, NUDT21, CAPZB, UBB, RPL10A, PHF20, HSP90B1, GABARAPL2, WIPF1, PTBP1, ABCB1, NAP1L1, KRT9, RAD50, RPL13A, COXFA4, FLNB, PLOD2, DENND3,
ACTN1, CLEC11A, FASTKD1, WBP2, HOXA10, HNRNPH1, PML, LGMN, RCBTB1, XYLT1, WDR11, FN1, GYG1, DUT, CYP2U1, EXOSC10, ZC3H18, RPN2, MDH2, TRIP12, BPTF, PPIP5K2, HCFC2, TUBB3, RUNX1,
EEF2, NUP210, SERPINB3, RPL27A, CCM2L, CALML3, FLG, HNRNPA1, ATP5F1A, KRT85, HSP90AA2P, SERPINH1, VIM, WDFY3, RBFOX2, ADSL, RPS18, FOSL2, LDHA, MIDEAS, WDR45B, CFAP91, TUBG1, RAB7A, TPP1,
RPL36, DSC1, RPL5, PSMA3, USP1, HECW2, GABRR1, TIA1, PRDX3, POLR3A, ARFGAP1, HSPA1B, KEAP1, HSPE1, ANK2, CPSF2, SGO2, DCD, AGL, GTF3C4, TUBB6, C18orf32, AGPAT1, WIPI1, TMEM160,
EP400, PRPF3, BRD10, SF3B3, PSMC3, NAV3, H2AX, NUP98, CDK4, PRKAR1B, TBL2, NPTX2, CDC26, TXN, S100A8, KRT13, MIF, DOK1, HMX2, FZD10, RPL10, SUCLG1, PHF6, ARID5B, CBR3,
SRRT, HDAC2, SNRPE, RPS2, RTCB, WDR77, DENND6B, NEK9, SSR4, PDLIM4, SHANK2, DDX27, PLEC, TEX2, SPTAN1, PRKCI, ESR1, TRABD2A, MTRF1, HNRNPAB, MAP3K7, PLOD1, OPHN1, SNRPG, ADNP,
H2AC4, ARID4B, ACTC1, DHX15, EPC1, KRT33B, RPS6, SAMHD1, DGAT2L7P, CSTB, ZNF740, CTSA, NRDC, TNR, CLTC, TAGLN2, MAPKAPK2, ZNF541, TAF15, RCC2, NUCLEOLIN, INSM1, GPR158, MYO1C, FTSJ3,
IGHG2, ATM, RBM39, RAB39A, CAVIN3, CLSTN1, RPL22, AHNAK, RPTN, MKI67, PLOD3, DDX17, ACACA, HADHB, KRT10, SNRNP70, PRRC2A, FLG2, RPL18, RAB1A, PPP2CA, FASN, EPDR1, ATG3, SEC23A,
POLR2A, USP48, CDV3, CYBA, YAF2, H1-1, EFTUD2, GYS1, HNRNPD, SERPINB4, PSMB5, PABPC4, HADHA, RBMX, HNRNPF, CTBP1, NME1, KIF20B, RBM34, KHDRBS1, RAB15, RPN1, DDX24, DDX51, TOP2A,
RSL1D1, IGF2BP1, SRSF7, ANLN, ZC3H7B, TNPO1, KRT17, TBC1D2B, IGKV1-5, HSPD1, RPS3, KRT31, PLA2G4A, KARS1, EZR, LMNA, U2SURP, RDX, RPL24, RPS24, RPLP1, MFHAS1, ALB, RAB11FIP5, ATG4B,
PFN1, SDF4, NPC1L1, PRDX4, TEX10, YTHDC2, DDX47, PRMT1, MCM5, CUL3, RPL4, DUSP15, SLC25A5, TIAL1, IPO5, RPS13, KLF10, RPS27L, BRIX1, SEC61B, ETV6, WDR18, GRWD1, TCP1, RIMS2,
DDX1, TRRAP, NUMA1, ANXA4, ATG2A, DSP, PHGDH, MAST4, NFIL3, LYZ, CTPS1, INSIG2, CALR, PRPF4, ERP44, ALDH2, BAHCC1, HK1, EXOSC1, RPL11, ZNF106, FRMPD4, NCOA7, DYNLRB1, KRT76,
LIMS1, SYNE1, TUBB1, RPS14, RPL31, HPRT1, LETM2, DNAJB12, BRWD1, YWHAZ, USP4, AGK, RFX7, DIRAS2, TUBB, SIPA1L3, SELENBP1, GSK3B, TRAK1, PDIA3, HNRNPA2B1, RPS9, FRMD6, GPC6, ANXA7,
RPL23A, KRT82, RPS17, PRKDC, UBTF, BUB1, KRT81, MYO18A, NUP214, DDX3Y, SPATA31H1, CDC5L, TFRC, MRTFA, LRP1B, PHLPP1, DLAT, POP4, PRDX6, CAT, RPL27, CSF1, RPS16, RUNX2, FAM117B,
PRG4, TRIM21, TRPM1, DIP2B, UBA1, MEPCE, LSM4, GNL3, RPL36A, KRT6C, SNRPD3, LRRC15, TF, NIPSNAP2, AMPD1, SUCLG2, MYL6, AIFM1, CLIC1, PABPN1, EWSR1, ALDH3A2, ACTB, EEF1G, ACOX1,
XKRX, PRDX2, OBSCN

Set: LGALS7B
lectin, galactoside-binding, soluble, 7B. The galectins are a family of beta-galactoside-binding proteins implicated in modulating cell-cell and cell-matrix interactions. Differential and in situ hybridization studies indicate that this lectin is specifically expressed in keratinocytes and found mainly in stratified squamous epithelium. A duplicate copy of this gene (GeneID:3963) is found adjacent to, but on the opposite strand on chromosome 19. [provided by RefSeq, Jul 2008] (NCBI Entrez Gene Database, 653499)
Link: http://www.ncbi.nlm.nih.gov/gene/653499
